Organism: Homo sapiens
Source: Rat Genome Database disease ontology annotations
Evidence codes: IAGP association of genotype and phenotype

Genes annotated directly (1):
- HDAC9 (histone deacetylase 9): IAGP from ClinVar; IAGP from OMIM

Disease: Auriculocondylar Syndrome 4
A disease characterized by malformed ears, round face, puffy cheeks, micrognathia, microstomia, malocclusion, and abnormal mandibular condyles with temporomandibular joint abnormalities. Caused by heterozygosity for a tandem duplication within the HDAC9 gene on chromosome 7p21.
Identifier: DOID:9006579
Synonyms: ARCND4
Parent terms: is a Auriculocondylar Syndrome
